Organism: Homo sapiens
Source: MSigDB 2026.2.Hs, Human Phenotype Ontology

Members (245):
ABCB6, ABCC9, ABCD1, ACD, ACP5, ACTB, AKT1, ANAPC1, ANKLE2, ARL6IP6, ATM, ATP2A2, BANF1, BLM, BPTF, BRAF, BRCA1, BRCA2, BRIP1, BUB1, BUB1B, BUB3, CACHD1, CAPRIN1, CARD14,
CASR, CBL, CD28, CDK4, CDKN1B, CDKN1C, CDKN2B, CEP57, CHD8, CHN1, CIB1, CLCN7, CLTRN, COL17A1, COL3A1, COL7A1, COPB1, CREBBP, CRIPT, CRNKL1, CTC1, CTLA4, CWC27, CYBA, CYBB,
CYBC1, DDB2, DDX11, DHX30, DKC1, DNASE1L3, DOT1L, DSTYK, EP300, ERCC1, ERCC2, ERCC3, ERCC4, ERCC5, ERCC6, ERCC8, ESCO2, FAAP100, FANCA, FANCB, FANCC, FANCD2, FANCE, FANCF, FANCG,
FANCI, FANCL, FANCM, FERMT1, FGFR1, FGFR3, GINS3, GJA1, GJB3, GJB4, GLB1, GNA11, GNAQ, GNAS, GNB2, GPNMB, GTF2H4, H4C5, HEPACAM, HGD, HMGA2, HRAS, IDUA, IFNG, IGF1,
IGF2, IL6, IL7, INSR, IRF1, KDM5C, KDM6A, KDM6B, KDSR, KIF1B, KIT, KITLG, KMT2D, KRAS, KRT14, KRT5, LBR, LMNA, LRRC7, LYST, LZTR1, MAD2L2, MAFB, MAN1B1, MAP2K1,
MAP2K2, MAPK1, MAPRE2, MAX, MDGA2, MED12, MEN1, MLH1, MMP2, MPV17, MSH2, MSH6, MTOR, NAV3, NBN, NCF1, NCF2, NCF4, NDC1, NDUFB11, NF1, NF2, NHP2, NOP10, NOTCH3,
NPM1, NRAS, PALB2, PARN, PCNT, PDE11A, PDGFRA, PDGFRB, PHIP, PIK3CA, PLAG1, PLEC, PLXND1, PMS2, POFUT1, POGLUT1, POLA1, POLE, PORCN, PPP1CB, PRKAR1A, PSENEN, PTEN, PTPN11, RAD51,
RAD51C, RAF1, RBBP8, RERE, RET, REV3L, RFWD3, RFX7, RPA1, RTEL1, SALL4, SASH1, SDHA, SDHB, SDHC, SEC23A, SET, SH3PXD2B, SHOC2, SKIC2, SKIC3, SLC6A19, SLC9A1, SLF2, SLX4,
SMARCA2, SMARCAD1, SMARCAL1, SOX10, SPINK5, SPRED1, SRD5A3, ST3GAL5, STEAP3, STK11, SVBP, TAF4, TERC, TERT, TINF2, TMC6, TMC8, TMEM127, TNFRSF1A, TNFRSF1B, TOMM7, TOP3A, TP53, TP53RK, TP63,
TRIP13, TSC1, TSC2, TUBB, TWIST2, TYMS, UBAP2L, UBE2T, UBR1, UBR5, USB1, VHL, WASF1, WBP11, WRAP53, XPA, XPC, XRCC2, YWHAZ, ZMPSTE24

Gene list: HP_IRREGULAR_HYPERPIGMENTATION
Irregular hyperpigmentation
Exact source: HP:0007400
